Organism: Homo sapiens
Source: Enrichr library Rummagene signatures
Set type: gene sets mined from supplementary tables of open-access papers
Resource: https://rummagene.com/

Labelled down (31):
NCOA7 FAS RUNX1T1 MSX2 CASP4 RUBCN LHPP PAG1 NOTCH1 TFAP2C TLE4 TUB NHS UBB TM4SF1 HS6ST3 CASP5 HCN4 DUSP6 SLC7A7 ITGB2 ABCA9 COL6A1 NTN1 L1CAM
DDR2 SLC39A8 CFAP251 BMP2 PDE4D SEMA6B

Set: PMC5762897-41598 2017 18610 MOESM5 ESM.xlsx-SUM159 Migratory Versus CSC-Down-Regulated Overlap Migratory And ALDH
Study: PMC5762897
